# Respiratory Hypersensitivity

Organism: Homo sapiens
Source: Enrichr library DisGeNET
Set type: genes associated with a disease
Resource: https://www.disgenet.org

Genes (20):
- CCL11 (C-C motif chemokine ligand 11)
- CCL8 (C-C motif chemokine ligand 8)
- CCR3 (C-C motif chemokine receptor 3)
- CXCL1 (C-X-C motif chemokine ligand 1)
- HRH1 (histamine receptor H1)
- HSPA5 (heat shock protein family A (Hsp70) member 5)
- IL15 (interleukin 15)
- IL4 (interleukin 4)
- IL6 (interleukin 6)
- PTPN6 (protein tyrosine phosphatase non-receptor type 6)
- SERPINE1 (serpin family E member 1)
- SLC30A4 (solute carrier family 30 member 4)
- SLC39A1 (solute carrier family 39 member 1)
- SLC39A14 (solute carrier family 39 member 14)
- SLC39A4 (solute carrier family 39 member 4)
- TLR4 (toll like receptor 4)
- TNF (tumor necrosis factor)
- TRPM8 (transient receptor potential cation channel subfamily M member 8)
- TSLP (thymic stromal lymphopoietin)
- UPP1 (uridine phosphorylase 1)
